Organism: Aspergillus nidulans FGSC A4
Source: Gene Ontology annotations
Aspect: molecular function
Evidence codes: IBA biological aspect of ancestor; IDA direct assay; IEA electronic annotation; ISS sequence or structural similarity

Genes annotated directly (3):
- alcR: enables, IDA PMID:10656785; IEA
- AN5812: enables, IEA; ISS
- cym1 (pitrilysin family metalloprotease cym1): enables, ISS

Genes annotated directly: enables, IEA (497):
aah1, acuK, acuM, adaB, aflR, afoA, agaA, ala1, alcA, alcB, alcC, alnR, amdR, amdX, AN11015, AN1805, AN1951, ANIA_00024, ANIA_00026, ANIA_00094, ANIA_00096, ANIA_00158, ANIA_00197, ANIA_00202, ANIA_00223,
ANIA_00333, ANIA_00364, ANIA_00388, ANIA_00443, ANIA_00448, ANIA_00486, ANIA_00507, ANIA_00533, ANIA_00568, ANIA_00599, ANIA_00619, ANIA_00646, ANIA_00677, ANIA_00680, ANIA_00714, ANIA_00718, ANIA_00742, ANIA_00766, ANIA_00774, ANIA_00835, ANIA_00853, ANIA_00863, ANIA_00881, ANIA_00902, ANIA_00928,
ANIA_00937, ANIA_00942, ANIA_01028, ANIA_01077, ANIA_01183, ANIA_01232, ANIA_01303, ANIA_01368, ANIA_01402, ANIA_01403, ANIA_01406, ANIA_01518, ANIA_01569, ANIA_01584, ANIA_01599, ANIA_01638, ANIA_01641, ANIA_01678, ANIA_01705, ANIA_01715, ANIA_01729, ANIA_01736, ANIA_01759, ANIA_01779, ANIA_01820,
ANIA_01824, ANIA_01829, ANIA_01848, ANIA_01875, ANIA_01888, ANIA_01893, ANIA_01900, ANIA_01927, ANIA_01932, ANIA_01944, ANIA_02001, ANIA_02002, ANIA_02016, ANIA_02036, ANIA_02061, ANIA_02095, ANIA_02122, ANIA_02136, ANIA_02158, ANIA_02162, ANIA_02168, ANIA_02241, ANIA_02256, ANIA_02270, ANIA_02322,
ANIA_02324, ANIA_02334, ANIA_02354, ANIA_02367, ANIA_02375, ANIA_02422, ANIA_02470, ANIA_02490, ANIA_02553, ANIA_02597, ANIA_02615, ANIA_02644, ANIA_02650, ANIA_02666, ANIA_02667, ANIA_02672, ANIA_02677, ANIA_02693, ANIA_02725, ANIA_02763, ANIA_02780, ANIA_02782, ANIA_02785, ANIA_02826, ANIA_02839,
ANIA_02852, ANIA_02860, ANIA_02865, ANIA_02944, ANIA_03003, ANIA_03030, ANIA_03050, ANIA_03075, ANIA_03108, ANIA_03132, ANIA_03137, ANIA_03217, ANIA_03250, ANIA_03269, ANIA_03280, ANIA_03290, ANIA_03300, ANIA_03356, ANIA_03369, ANIA_03385, ANIA_03391, ANIA_03420, ANIA_03433, ANIA_03501, ANIA_03502,
ANIA_03506, ANIA_03629, ANIA_03637, ANIA_03650, ANIA_03683, ANIA_03684, ANIA_03689, ANIA_03742, ANIA_03761, ANIA_03768, ANIA_03769, ANIA_03835, ANIA_03863, ANIA_03868, ANIA_03900, ANIA_03911, ANIA_03923, ANIA_03947, ANIA_03986, ANIA_04001, ANIA_04002, ANIA_04013, ANIA_04026, ANIA_04056, ANIA_04096,
ANIA_04118, ANIA_04123, ANIA_04133, ANIA_04175, ANIA_04185, ANIA_04219, ANIA_04247, ANIA_04282, ANIA_04283, ANIA_04336, ANIA_04343, ANIA_04357, ANIA_04359, ANIA_04443, ANIA_04458, ANIA_04485, ANIA_04486, ANIA_04489, ANIA_04497, ANIA_04539, ANIA_04540, ANIA_04557, ANIA_04606, ANIA_04626, ANIA_04736,
ANIA_04744, ANIA_04773, ANIA_04785, ANIA_04821, ANIA_04837, ANIA_04861, ANIA_04933, ANIA_04955, ANIA_04972, ANIA_05019, ANIA_05040, ANIA_05052, ANIA_05070, ANIA_05111, ANIA_05170, ANIA_05182, ANIA_05197, ANIA_05220, ANIA_05259, ANIA_05274, ANIA_05279, ANIA_05294, ANIA_05299, ANIA_05355, ANIA_05390,
ANIA_05412, ANIA_05431, ANIA_05434, ANIA_05526, ANIA_05530, ANIA_05532, ANIA_05533, ANIA_05546, ANIA_05555, ANIA_05609, ANIA_05611, ANIA_05651, ANIA_05691, ANIA_05775, ANIA_05808, ANIA_05859, ANIA_05870, ANIA_05913, ANIA_05924, ANIA_05955, ANIA_06030, ANIA_06062, ANIA_06091, ANIA_06129, ANIA_06136,
ANIA_06173, ANIA_06182, ANIA_06218, ANIA_06221, ANIA_06322, ANIA_06392, ANIA_06396, ANIA_06430, ANIA_06609, ANIA_06667, ANIA_06684, ANIA_06725, ANIA_06733, ANIA_06746, ANIA_06747, ANIA_06759, ANIA_06762, ANIA_06788, ANIA_06790, ANIA_06791, ANIA_06808, ANIA_06828, ANIA_06832, ANIA_06837, ANIA_06846,
ANIA_06884, ANIA_06889, ANIA_07061, ANIA_07073, ANIA_07118, ANIA_07121, ANIA_07163, ANIA_07189, ANIA_07190, ANIA_07223, ANIA_07332, ANIA_07343, ANIA_07346, ANIA_07376, ANIA_07379, ANIA_07422, ANIA_07431, ANIA_07434, ANIA_07507, ANIA_07508, ANIA_07584, ANIA_07592, ANIA_07596, ANIA_07776, ANIA_07788,
ANIA_07830, ANIA_07867, ANIA_07919, ANIA_07921, ANIA_07923, ANIA_07942, ANIA_07951, ANIA_07971, ANIA_08079, ANIA_08103, ANIA_08109, ANIA_08111, ANIA_08125, ANIA_08129, ANIA_08161, ANIA_08164, ANIA_08177, ANIA_08298, ANIA_08345, ANIA_08355, ANIA_08357, ANIA_08391, ANIA_08406, ANIA_08426, ANIA_08431,
ANIA_08441, ANIA_08447, ANIA_08460, ANIA_08469, ANIA_08473, ANIA_08506, ANIA_08509, ANIA_08529, ANIA_08535, ANIA_08552, ANIA_08557, ANIA_08590, ANIA_08596, ANIA_08628, ANIA_08636, ANIA_08645, ANIA_08655, ANIA_08666, ANIA_08732, ANIA_08735, ANIA_08753, ANIA_08764, ANIA_08774, ANIA_08778, ANIA_08844,
ANIA_08885, ANIA_08894, ANIA_08902, ANIA_08916, ANIA_08918, ANIA_08930, ANIA_08938, ANIA_08973, ANIA_09003, ANIA_09013, ANIA_09025, ANIA_09026, ANIA_09043, ANIA_09047, ANIA_09050, ANIA_09060, ANIA_09075, ANIA_09117, ANIA_09141, ANIA_09147, ANIA_09288, ANIA_09292, ANIA_09293, ANIA_09373, ANIA_09395,
ANIA_09437, ANIA_09458, ANIA_09516, ANIA_09538, ANIA_10083, ANIA_10105, ANIA_10120, ANIA_10128, ANIA_10185, ANIA_10192, ANIA_10236, ANIA_10240, ANIA_10251, ANIA_10262, ANIA_10294, ANIA_10300, ANIA_10331, ANIA_10351, ANIA_10358, ANIA_10384, ANIA_10394, ANIA_10407, ANIA_10423, ANIA_10432, ANIA_10463,
ANIA_10467, ANIA_10491, ANIA_10504, ANIA_10517, ANIA_10541, ANIA_10543, ANIA_10548, ANIA_10550, ANIA_10597, ANIA_10600, ANIA_10606, ANIA_10623, ANIA_10638, ANIA_10659, ANIA_10667, ANIA_10670, ANIA_10671, ANIA_10674, ANIA_10679, ANIA_10775, ANIA_10789, ANIA_10822, ANIA_10880, ANIA_10897, ANIA_10906,
ANIA_10910, ANIA_10911, ANIA_10912, ANIA_10957, ANIA_10961, ANIA_10970, ANIA_10976, ANIA_10979, ANIA_11003, ANIA_11025, ANIA_11070, ANIA_11093, ANIA_11098, ANIA_11099, ANIA_11112, ANIA_11146, ANIA_11165, ANIA_11169, ANIA_11177, ANIA_11185, ANIA_11195, ANIA_11212, ANIA_11216, ANIA_11222, ANIA_11228,
ANIA_11793, ANIA_11818, ANIA_12314, ANIA_13001, apdR, areA, asqA, atnN, atrR, bbp, clcA, clrD, coq4, cox5b, dbaA, ecm14, facB, farA, farB1, gisB, hrdA, hxnR, jhd1, lreA, lreB,
manA, mde1, mdpE, mpt, nirA, nsdD, pex10, pex12, pol2, prtT, qutA, rad14, rad5, rat1, sclB, sec23, spt4, sreA, uaY, xdhA, xlnR, zpr1

Genes annotated directly: enables, IBA (6):
ANIA_10965, ANIA_10903, ANIA_10480, ANIA_01706, ANIA_06191, ANIA_02337

Genes annotated directly: enables, IBA; IEA (8):
- ANIA_02875 (fructose-bisphosphate aldolase FBA1)
- ANIA_03080 (Sec23/Sec24 family protein)
- ANIA_06815 (putative guanine deaminase)
- ANIA_07632 (bifunctional alcohol dehydrogenase/S-(hydroxymethyl)glutathione dehydrogenase)
- ANIA_11041
- ANIA_11183 (DNA-directed RNA polymerase core subunit RPB10)
- ANIA_11411 (40S ribosomal protein uS14)
- sec24

GO term: zinc ion binding
Binding to a zinc ion (Zn).
Identifier: GO:0008270
Synonyms: zinc binding; Zn binding
Parent terms: is a transition metal ion binding
